Organism: Rattus norvegicus
Source: Gene Ontology annotations
Aspect: cellular component
Evidence codes: IDA direct assay

Genes annotated directly (2):
- Actr3 (actin related protein 3): part of, IDA PMID:22797892
- Dnm3 (dynamin 3): part of, IDA PMID:17133358

GO term: apical tubulobulbar complex
Actin-based structures involved in establishing close contact between mature spermatids and Sertoli cells at the luminal end of the Sertoli cell.
Identifier: GO:0061828
Synonyms: apical TBC
Parent terms: is a tubulobulbar complex
